NONHSAG055019
Homo sapiens, miEAA, NPInter mature

microRNAs (7):
hsa-miR-190b-5p, hsa-miR-490-3p, hsa-miR-455-3p, hsa-miR-154-3p, hsa-miR-218-1-3p, hsa-miR-190a-5p, hsa-miR-520d-5p
